Structure: blood vessel endothelium
Species: Danio rerio
Database: Alliance of Genome Resources curated wild-type expression
Description: The vascular endothelium that lines blood vasculature.
Identifier: ZFA:0005257
Parent terms: is a vascular endothelium
Child terms with annotated genes: blood vessel endothelial cell (36)
Aspect: zebrafish anatomy

Genes expressed here (7):
- cldn5b (claudin 5b): (Larval:Protruding-mouth, RNA in situ) PMID:25250569
- ezh2 (enhancer of zeste 2 polycomb repressive complex 2 subunit): (Pharyngula:Prim-15, RT-PCR) PMID:34143974
- nrp1a (neuropilin 1a): (Pharyngula:Prim-5, RNA in situ) PMID:32538908
- aplnra (apelin receptor a): (Pharyngula:Prim-5, RNA in situ) PMID:32538908
- avpr1ab (arginine vasopressin receptor 1Ab): (Hatching:Long-pec, RNA in situ) PMID:23830982
- efnb2a (ephrin B2a): (Pharyngula:Prim-5, RNA in situ) PMID:28542953
- ephb4a (eph receptor B4a): (Pharyngula:Prim-5, RNA in situ) PMID:28542953

Further genes annotated to more specific terms (34):
sox7, ptgs1, kdrl, dre-mir-221, dre-mir-107, dab2, kdr, mb, dll4, hhex, foxc1a, yrk, foxc1b, ldb2a, ptprja, cdh5, cyp1a, etsrp, notch1b, ilk, fli1, hey2, dre-mir-222, plxnd1, plvapb,
sox18, aplnrb, runx1, cxcr4a, fmnl3, flt1, flt4, ptprjb.1, fli1rs
